Setanaxib
Homo sapiens, Probes & Drugs

Targets (4):
- NOX1 (NADPH oxidase 1): inhibitor; biochemical pActivity 6.85; drug target
- NOX4 (NADPH oxidase 4): inhibitor, modulator; biochemical pActivity 6.96
- NOX5 (NADPH oxidase 5): inhibitor; biochemical pActivity 6.39
- CYBB (cytochrome b-245 beta chain): inhibitor; biochemical pActivity 5.76
